Organism: Homo sapiens
Source: Enrichr library Rare Diseases AutoRIF Gene Lists
Set type: genes associated with a disease
Resource: https://amp.pharm.mssm.edu/geneshot/

Genes (100):
- ABO (ABO, alpha 1-3-N-acetylgalactosaminyltransferase and alpha 1-3-galactosyltransferase)
- ABR (ABR activator of RhoGEF and GTPase)
- ACE (angiotensin I converting enzyme)
- ADM (adrenomedullin)
- AFP (alpha fetoprotein)
- AGA (aspartylglucosaminidase)
- AGTR2 (angiotensin II receptor type 2)
- ANG (angiogenin)
- AQP5 (aquaporin 5)
- ASL (argininosuccinate lyase)
- ATF2 (activating transcription factor 2)
- ATR (ATR checkpoint kinase)
- AVP (arginine vasopressin)
- B2M (beta-2-microglobulin)
- BAD (BCL2 associated agonist of cell death)
- C2 (complement C2)
- C3 (complement C3)
- C5 (complement C5)
- CA3 (carbonic anhydrase 3)
- CAD (carbamoyl-phosphate synthetase 2, aspartate transcarbamylase, and dihydroorotase)
- CASP3 (caspase 3)
- CBS (cystathionine beta-synthase)
- CD14 (CD14 molecule)
- CD4 (CD4 molecule)
- CHAT (choline O-acetyltransferase)
- CNP (2',3'-cyclic nucleotide 3' phosphodiesterase)
- CRP (C-reactive protein)
- CTRL (chymotrypsin like)
- CXCL8 (C-X-C motif chemokine ligand 8)
- DAP (death associated protein)
- DMBT1 (deleted in malignant brain tumors 1)
- EPCAM (epithelial cell adhesion molecule)
- EPO (erythropoietin)
- F7 (coagulation factor VII)
- FAU (FAU ubiquitin like and ribosomal protein S30 fusion)
- FEV (FEV transcription factor, ETS family member)
- GALE (UDP-galactose-4-epimerase)
- GAN (gigaxonin)
- HP (haptoglobin)
- ICAM1 (intercellular adhesion molecule 1)
- IL10 (interleukin 10)
- ITCH (itchy E3 ubiquitin protein ligase)
- KIT (KIT proto-oncogene, receptor tyrosine kinase)
- KL (klotho)
- KY (kyphoscoliosis peptidase)
- LPO (lactoperoxidase)
- LSS (lanosterol synthase)
- LUM (lumican)
- LY96 (lymphocyte antigen 96)
- MAF (MAF bZIP transcription factor)
- MBP (myelin basic protein)
- MIP (major intrinsic protein of lens fiber)
- MOK (MOK protein kinase)
- MOS (MOS proto-oncogene, serine/threonine kinase)
- MPO (myeloperoxidase)
- MUC1 (mucin 1, cell surface associated)
- NANOG (Nanog homeobox)
- NNT (nicotinamide nucleotide transhydrogenase)
- NOS2 (nitric oxide synthase 2)
- NOS3 (nitric oxide synthase 3)
- NPS (neuropeptide S)
- NUCLEOLIN (nucleolin multifunctional protein)
- PAH (phenylalanine hydroxylase)
- PDF (peptide deformylase, mitochondrial)
- PGF (placental growth factor)
- PIP (prolactin induced protein)
- PLA2G4A (phospholipase A2 group IVA)
- POLE (DNA polymerase epsilon, catalytic subunit)
- POMP (proteasome maturation protein)
- POU5F1 (POU class 5 homeobox 1)
- PRL (prolactin)
- PTGS1 (prostaglandin-endoperoxide synthase 1)
- PTGS2 (prostaglandin-endoperoxide synthase 2)
- PVR (PVR cell adhesion molecule)
- RAN (RAN, member RAS oncogene family)
- RHO (rhodopsin)
- S100B (S100 calcium binding protein B)
- SARS1 (seryl-tRNA synthetase 1)
- SCGB1A1 (secretoglobin family 1A member 1)
- SERPING1 (serpin family G member 1)
- SFTPC (surfactant protein C)
- SHD (Src homology 2 domain containing transforming protein D)
- STAR (steroidogenic acute regulatory protein)
- TAT (tyrosine aminotransferase)
- TCF3 (transcription factor 3)
- TLR1 (toll like receptor 1)
- TLR2 (toll like receptor 2)
- TLR4 (toll like receptor 4)
- TLR7 (toll like receptor 7)
- TLR8 (toll like receptor 8)
- TLR9 (toll like receptor 9)
- TNF (tumor necrosis factor)
- TTF1 (transcription termination factor 1)
- TTN (titin)
- TTPA (alpha tocopherol transfer protein)
- UBC (ubiquitin C)
- VDR (vitamin D receptor)
- VIP (vasoactive intestinal peptide)
- VIT (vitrin)
- VWF (von Willebrand factor)

Gene list: Meconium aspiration syndrome
